Gene set: CHiP GLI1-17442700
Species: Mus musculus
Database: Enrichr library ESCAPE
Study: PMID:17442700
Set type: gene sets from embryonic stem cell studies: binding targets, perturbation responses, interactions and screen hits
Resource: http://www.maayanlab.net/ESCAPE/

Genes (73):
1700081D17RIK, A330008L17Rik, A630012P03Rik, Ackr1, Adamtsl1, Asic2, Astn2, BC030500, Bnc2, Brinp3, C6, Ca10, Cbfa2t2, Ccdc202, Cdh7, Cdh8, Cdk14, Cftr, Csnk1g3, Dcaf8l, Dcbld1, Efl1, Enox1, Erc2, Fam3c,
Fhit, Fhl1, Gopc, Gpc3, Gripap1, Gzmb, Hhip, Hmgn5, Hs6st2, Huwe1, Il6ra, Kcnd3, Lamp3, LOC381438, LOC546001, Mmut, Ncam1, Nkx2-3, Nme6, Npas3, Nt5c1b, Ntng2, ODZ2, Pabpc5, Pde4b,
Phf21a, Pigt, Pitpnb, Plekhb1, Prkag1, Prkce, Prkn, Rad51b, Rai14, Rgma, Robo2, Ror1, Slc10a2, Slc16a4, Slc39a10, Sult2a2, Terf1, Trps1, Ube2dnl1, Unc5d, Utrn, Zfp353-ps, Zswim2
